# cytoskeletal protein binding

Organism: Caenorhabditis elegans
Source: Gene Ontology annotations
Aspect: molecular function
Evidence codes: IEA electronic annotation; IPI physical interaction; ISS sequence or structural similarity; TAS traceable author statement

Binding to a protein component of a cytoskeleton (actin, microtubule, or intermediate filament cytoskeleton).

Genes annotated directly (11):
- ajm-1 (Apical junction molecule;Apical junction molecule ajm-1): enables, TAS PMID:11715019
- dnc-1 (Dynactin subunit 1;Dynein associated protein domain-containing protein): enables, ISS PMID:9778526
- dyb-1 (Dystrobrevin-1): enables, IPI with ctn-1 PMID:22577143
- gip-1 (Gamma tubulin complex component protein N-terminal domain-containing protein;Gamma-tubulin complex component): enables, IPI with gtap-2 PMID:37313686; IPI with gtap-1 PMID:37313686
- gip-2 (Gamma-tubulin interacting protein 2): enables, IPI with gtap-2 PMID:37313686; IPI with gtap-1 PMID:37313686
- gtap-1 (Dynein heavy chain 7, axonemal): enables, IPI with gip-2 PMID:37313686; IPI with gtap-2 PMID:37313686; IPI with gip-1 PMID:37313686
- gtap-2 (Gamma-Tubulin Associating Protein): enables, IPI with gip-2 PMID:37313686; IPI with gtap-1 PMID:37313686; IPI with gip-1 PMID:37313686
- tbg-1 (Tubulin gamma chain): enables, IPI with gtap-2 PMID:37313686; IPI with gtap-1 PMID:37313686
- unc-15 (Paramyosin): enables, IPI with unc-96 PMID:16790495
- unc-96 (CRE-UNC-96 protein): enables, IPI with unc-15 PMID:16790495; IPI with unc-98 PMID:16790495
- unc-98 (Zinc finger protein unc-98): enables, IPI with unc-96 PMID:16790495

Genes annotated directly: enables, IEA (8):
nmy-1, nfm-1, frm-2, ptp-1, frm-3, lev-11, frm-1, erm-1

Further genes annotated to more specific terms (237):
add-1, add-2, aipl-1, air-2, alp-1, anc-1, ani-1, apr-1, arx-1, arx-2, arx-4, arx-5, arx-6, atn-1, bicd-1, blos-2, bmk-1, C16C8.18, C18C4.7, C36B1.14, cap-1, cap-2, cas-1, cas-2, ccep-97,
ccpp-1, ccpp-6, che-12, clik-1, clik-2, clik-3, clip-1, cls-1, cls-2, cls-3, coel-1, cor-1, cpn-1, cpn-2, cpn-3, cpn-4, ctn-1, cyk-1, D2096.11, daam-1, dbn-1, ddl-2, deb-1, drp-1, dyf-11,
dyn-1, eat-3, ebp-1, ebp-2, ebp-3, efhc-1, ehbp-1, elp-1, eps-8, F10G8.8, F33H2.6, F36F2.1, F39G3.3, F42H10.3, F53E2.2, F54A3.2, F54F2.7, F55A4.7, fhod-1, figl-1, fli-1, fln-1, fln-2, fozi-1, frg-1,
frl-1, gasr-8, grdn-1, gsnl-1, H03A11.2, H13N06.7, hcp-2, him-10, hipr-1, hmp-1, hum-7, hum-8, ifas-1, ifas-2, ifas-3, ift-74, ift-81, inft-2, inx-3, ipla-2, ipla-3, itr-1, K09E2.2, kap-1, kca-1,
klc-1, klc-2, klp-11, klp-12, klp-13, klp-15, klp-17, klp-18, klp-19, klp-20, klp-3, klp-4, klp-6, klp-7, knl-1, kri-1, lgg-2, lgl-1, lim-8, M04F3.5, M116.5, maco-1, maph-1.1, maph-1.2, maph-1.3,
maph-9, mei-1, mlc-1, mlc-2, mlc-4, mtcl-1, mup-2, myo-1, myo-2, myo-3, myo-5, myo-6, nab-1, ndc-80, nlr-1, nmy-2, nmy-3, nud-2, osm-3, osm-5, par-1, pat-10, pat-6, pes-7, pfn-1,
pfn-2, pfn-3, pkhm-2, plst-1, pod-1, ptl-1, ptrn-1, pxl-1, rab-10, rab-3, rhgf-1, rmd-1, rmd-2, rmd-3, rmd-6, samp-1, ska-1, sma-1, spas-1, spc-1, spc-2, spd-1, spe-15, sup-35, syd-2,
T08D2.8, T08G11.3, T19C3.4, T24B8.4, tag-138, tag-243, tag-273, tbca-1, tbcb-1, tbcd-1, tbce-1, tcc-1, tln-1, tmd-2, tnc-2, tni-1, tni-3, tni-4, tnt-2, tnt-3, tnt-4, tom-1, tppp-1, trak-1, tth-1,
ttll-11, ttll-4, ttll-5, ttll-9, ttn-1, twf-2, unc-104, unc-115, unc-116, unc-16, unc-27, unc-33, unc-53, unc-54, unc-70, unc-76, unc-78, unc-87, unc-9, unc-94, unc-97, vab-10, vab-8, viln-1, vps-16,
W02H5.2, wip-1, wsp-1, wve-1, Y50D7A.10, Y55F3C.17, Y73B6BL.289, zen-4, ZK1321.4, zyg-12, zyg-8, zyg-9

Identifier: GO:0008092
Parent terms: is a protein binding
Child terms with annotated genes: actin binding (116); cytoskeletal regulatory protein binding (1); tropomyosin binding (6); tubulin binding (101); myosin binding (14); vinculin binding (1); kinesin binding (13); troponin C binding (4); filamin binding (1); troponin I binding (2); dynactin binding (1); actinin binding (2); tau protein binding (1)
